microRNA set: GO0046134 pyrimidine nucleoside biosynthetic process
Species: Homo sapiens
Database: miEAA, miRWalk GO mature

microRNAs (28):
hsa-let-7b-5p, hsa-miR-1-3p, hsa-miR-101-3p, hsa-miR-1226-3p, hsa-miR-1229-3p, hsa-miR-124-3p, hsa-miR-1301-3p, hsa-miR-186-5p, hsa-miR-18a-3p, hsa-miR-193b-3p, hsa-miR-194-5p, hsa-miR-197-3p, hsa-miR-215-5p, hsa-miR-26b-5p, hsa-miR-301a-3p, hsa-miR-3200-3p, hsa-miR-331-3p, hsa-miR-34a-5p, hsa-miR-375-3p, hsa-miR-455-3p, hsa-miR-484, hsa-miR-505-5p, hsa-miR-615-3p, hsa-miR-7-5p, hsa-miR-744-5p,
hsa-miR-92a-3p, hsa-miR-92b-3p, hsa-miR-99a-5p
